Organism: Homo sapiens
Source: DISEASES (Jensen lab), knowledge channel; confidence from 1 to 5

Genes annotated directly (1):
- GCDH (glutaryl-CoA dehydrogenase): confidence 5, MedlinePlus

Term: glutaric acidemia I
An organic acidemia characterized by impaired lysine, hydroxylysine, and tryptophan metabolism, increased urinary excretion of glutaric acid, and accumulation of 3-hydroxyglutaric and glutaric acid, resulting in striatal injury and a severe dystonic dyskinetic movement disorder that has material basis in homozygous or compound heterozygous mutation in the GCDH gene on chromosome 19p13.
Identifier: DOID:0111254
Synonyms: GA1; GA I; glutaric academia type 1; glutaric acidemia 1; glutaric acidemia type 1; Glutaric Acidemia Type I
Parent terms: is a autosomal recessive disease; is a organic acidemia; is a Metabolic Brain Diseases; is a Glutaric Aciduria
